Gene list: PMC7265429-41419 2020 2586 MOESM11 ESM.xlsx-DMSO-JOC1 UP-geneSymbol
Species: Homo sapiens
Database: Enrichr library Rummagene signatures
Study: PMC7265429
Set type: gene sets mined from supplementary tables of open-access papers
Resource: https://rummagene.com/

Labelled up (719):
ST8SIA4, TBPL1, PIGH, LRP2, FEM1C, GRK3, ADGRG7, CLDN11, HBA1, EGLN3, SH3GL2, EID3, MT2A, NFKBIZ, ATP1A3, JPH1, SYNPO2, TFRC, STK38L, NGFR, YAE1, ATP1B1, TMEM59L, DIRAS2, SLC2A3,
FKBP14, CHAC2, F2RL2, PACC1, IFTAP, TENT5C, FRRS1L, DPYD, PLS1, RGL1, GPX3, MAP1LC3B2, NT5DC2, ALAD, FOXP1, CALCRL, TPD52L1, CKMT1B, UGT3A2, GABRB1, MEIS3P1, CYSTM1, CDON, ADAMTS6, TMEM47,
PLPPR1, NCOA3, TGM2, SLC25A27, TNFRSF19, BORCS5, TMCC3, SAT1, USP17L24, RND3, ST6GALNAC3, KCNC3, BEX2, ADM, GPR63, USP17L27, NR5A2, SMIM14, ATP8B1, MEIS3P2, LCP1, AMN1, LIFR, GDPD1, NELL2,
USP17L12, SPINK2, SLC40A1, USP17L19, TRPV4, KCNN1, PIK3R3, CYP1A1, ULBP2, PEG10, MMP12, RGS9BP, CYP2S1, SSX5, ATP6AP2, KCNQ2, YPEL3, KIT, CHRNA5, SSX6P, VPS13A, CBR1, USP17L30, CYP2R1, MUC3B,
MYZAP, MAPT, FGF13, RAB6B, SCIN, ROPN1, LAMP3, ENTPD2, ABCD2, A4GALT, LACC1, PCSK1, SLC16A12, ADAM22, GCOM1, IFT80, IL1B, USP17L13, EHD3, TNIK, GFOD1, EDEM2, RCN3, GRAMD1C, NAP1L3,
BMP2K, SSX8P, USP17L8, PLEK2, ANKS1A, SGK1, UBE3D, BBS9, PLAG1, BCL11A, CEP19, SLC46A3, RGS4, GPR160, CNKSR2, C8orf44-SGK3, DUSP1, ADAMTS1, CLCN4, EPB41L4B, HVCN1, SFR1, USP17L21, EPHA4, FRK,
SSX2B, SPCS3, SMIM10, UGT3A1, MICB, NFIL3, GRPR, EXT1, SLFN11, LRP1, IER2, C1QL1, NEK1, B3GNT2, POGLUT2, SYT14, ALPL, MEGF9, SLITRK3, PKIA, SSX9P, IER3, SGTB, CTSL, DSEL,
MEF2C, RFPL4A, USP17L29, ATP6V1C2, PABIR3, LMCD1, PPAT, ELOVL4, LMTK2, CLDN10, SLC17A7, TCEANC, PCDH19, ELAVL3, GFRA3, BRS3, KCNH5, WDR5B, PAQR5, KCNAB2, SYN1, TP53I11, TMEM108, PCDH1, CD83,
RNF150, NMNAT2, DIPK2A, PAPSS1, SPRY1, VGLL3, CRABP1, EIF4EBP2, HPSE, KCNH7, SLC36A1, SLC7A3, BCHE, RAET1L, IL31RA, LEKR1, SIX1, FBXL13, STEAP1B, AHNAK2, RAB3B, SSX2, CRABP2, PCDH10, HDAC3,
PPM1J, NPNT, TFPI2, ELMOD1, CCNYL2, MMP10, CYRIA, TMEM107, LUM, GCH1, LEPROTL1, TSPYL2, FAM234B, TSPAN7, CLCN3, USP17L18, BEST1, DNAJC1, PODXL, KITLG, CD274, NREP, PELI1, CCDC112, PROSER1,
PIGM, ATP6V0A1, ITPR1, SERPINI1, DUSP6, AMBN, MAP1LC3B, METTL23, WDR19, CACNA1G, USP17L26, USP17L17, DNAI3, ZMYND10, ROPN1B, REEP6, ODC1, CD55, SLC25A4, KCNH2, TNFRSF9, TMEM92, SLC2A14, LRRC28, CDS1,
RGMA, RAET1G, CA3, GLCE, HEY2, SPICE1, SEMA6A, TASP1, GBP5, SYT11, CFAP57, EFHC1, RORB, ZNF143, ABCG2, CCN2, SCN9A, CXCR4, TDRKH, GNG2, CALHM5, TXNL4B, EXTL2, ABCG1, RELL1,
NDFIP2, OSTF1, EFHB, TEC, CCND2, AZIN2, SESN3, SPATA4, SRD5A3, VWA5A, ZMAT4, LARGE2, SLC66A3, FAIM2, SLC7A8, SEMA6C, PLEKHB1, SLC29A4, RFPL1, RGS2, CORO6, BCKDHB, CHGB, MERTK, TMEM144,
IFNAR2, CCNYL1, TMEM260, CPM, CBX4, RND1, RMND5A, FLRT3, AGTPBP1, PLA2G4A, SPTSSB, NEUROD1, CCDC39, USP17L3, STMN2, ZFP36, ENPP2, CHCHD7, GPR155, GPRC5A, ULBP3, SLC37A1, GNG4, IQUB, TIFA,
ELMO1, USP17L6P, NMUR2, SH3BGRL2, CD22, TXNIP, TBC1D8B, USP17L20, RAB39A, FPGT, MACIR, TMEM179B, ERMP1, USP17L5, SSX4B, KCNT2, USP17L7, USP17L2, NPAT, NFATC2, GUCY1B1, STIM2, ZNF483, PAQR3, SLITRK6,
USP17L28, SHQ1, IGSF11, MEIS3, HCFC1R1, PNP, ROPN1L, CYB5R4, GNAI1, USP17L15, GLRX, RAP2A, SDHAF3, NME5, SLC44A3, XPR1, GALNT10, WDR17, DNAH11, SLITRK1, SYT1, POU3F2, KDELR3, GDAP1, FAM241A,
ACAA2, SLN, RAPGEF5, MAK, PAG1, AGAP2, CYFIP2, FILIP1L, CREG1, OPN3, PLCL1, FBXO16, HEXB, MAP2, EBF2, B3GALT1, SERPINE2, IFT22, KIAA0319, ETNPPL, DENND2C, OLFM1, PCDH17, MAP2K6, SSX4,
GEMIN8, ATP1B2, RPGR, RFPL3, BASP1, SGIP1, FRRS1, BICDL1, PPP2R5A, STAT4, TSPAN33, PPP3CA, PAIP2B, SORBS1, HSPA2, PNRC1, KIAA0513, BCORL1, BMP4, GALNT12, RAB29, CALCOCO1, MLLT3, MT3, IGFBP3,
RTBDN, QSOX1, PPP4R4, PLAT, CITED2, BMP6, TBC1D7, TMEM14A, ACER2, STXBP5L, PPP1R3C, PTPN3, WHRN, H1-0, MICA, GPR137C, CDCA7L, MLF1, RAB33B, BCOR, TRMT9B, FXYD7, PEX2, IGSF8, TRAPPC2,
POLR2M, GLB1L2, MBOAT2, KIDINS220, BCL2L11, RNF128, NLK, UGT8, CTSV, GABRA2, LRRC23, DNM3, PIM1, MFAP3L, ADGRV1, ITM2C, SLC35D4, FAM53C, GRIA2, CA2, TMEM41B, CA13, SSBP2, SLFN13, USP53,
ADRB2, ENOX1, BMERB1, DMD, ITPR2, KDM1B, MAPRE3, SRXN1, NPTN, IFT88, ACTBL2, PLA2G12A, LIPA, PLTP, GPR19, SDCBP, SLC1A2, ARMC2, ARL6, SMIM8, PLPPR4, MMAA, ATP2B1, LRAT, MGAT4A,
MARCHF3, GPC3, ARL4A, RFPL2, AZGP1, CXADR, DAPL1, SERP1, FN1, VMP1, RAB3A, RAET1E, CCNYL3, DIS3, CABP1, CDKN1A, IL1A, ARG2, FKBP7, SMIM10L2A, SGK3, ELOVL2, FMN1, GARIN1B, POLR2H,
MAGEC2, TEX15, ULK4, TMEM60, DOCK4, FAM89B, HMCN1, NME7, JARID2, SLC12A2, SLC16A10, DPYSL5, SSX1, CFAP206, MSANTD4, USP17L11, MPP7, MT1X, ASTN2, PCDH9, PARD6B, USP17L22, CLN5, NFASC, MAML3,
GDF11, CCNA1, TSPAN13, USP2, PLEKHA5, GET1, TMEM45A, PCLO, HBA2, SSX3, BMAL1, TCP11L2, INAFM1, PRKCG, MGST1, RFPL4AL1, NRGN, USP17L10, RAB3IP, CLU, TC2N, NMRK1, ALDOC, BBS10, PHYHIPL,
S100B, C3AR1, ACSM3, BEX1, LPCAT3, CDH6, ENPP5, BIRC3, ELAPOR1, USP17L25, DNER, NOL4, EFNA3, SLC26A7, CNNM4, CLDN1, ATG4C, ENPP1, NDNF, TXNDC16, DOCK5, NXT2, DNAJC12, SOX4, ULBP1,
PADI2, ADGRL2, PIP5K1B, GCLC, BAMBI, RIIAD1, LCA5L, DPM1, RUNDC3B, TMEM70, RNF24, KCNE1, CPED1, PIGF, TMEM170B, SERTAD2, GABRQ, CKMT1A, MUC3A, DYNLL2, CCDC110, CYP2U1, APMAP, CFAP69, CNTN1,
MYO1D, CBR4, UBL3, TIMP3, USP17L4, RADX, ANKRD45, SMIM10L1, ASXL3, DIRAS1, RAB39B, SMIM10L2B, ESRRG, LANCL3, PIP4K2A, ETFDH, TRIB1, FAM171B, TMTC2, FOXG1, LGMN, PDGFRL, FGD6, RAP2B, INTS13,
STEAP1, TIPARP, TTBK1, USP17L1, SPRY3, PRDX1, TEX9, LIG4, STK4, CPNE4, RAPGEF2, ACVR1C, KDR, TMEM205, ORMDL2, IGF2, CPEB3, KCNJ8, PSD3, CCDC181, IQCH, FZD4, NXPH4, SERTM1, EREG,
ROBO1, CHRM3, QTMAN, SUSD4, CHML, CLYBL, BBS7, PHOSPHO1, FAM3C, EFNB1, TTLL6, DLC1, EPHA3, TAF4B, ARRDC4, SSX7, FAM117B, STC1, LIPH
